# Bromodomain and WD repeat domain containing

Organism: Homo sapiens
Source: HGNC gene groups

Members (3):
- BRWD3 (bromodomain and WD repeat domain containing 3)
- PHIP (PHIP subunit of CUL4-Ring ligase complex)
- BRWD1 (bromodomain and WD repeat domain containing 1)

Identifier: HGNC group 3400
Parent terms: subgroup of WD repeat domain containing (WDR); subgroup of Bromodomain containing (BRD); subgroup of DDB1 and CUL4 associated factors (DCAF)
